Organism: Canis lupus familiaris
Source: Gene Ontology annotations
Aspect: molecular function
Evidence codes: IEA electronic annotation

Genes annotated directly: enables, IEA (4):
MC2R, MC3R, MC4R, MC5R

GO term: corticotropin receptor activity
Combining with corticotropin to initiate a change in cell activity.
Identifier: GO:0004978
Synonyms: ACTH receptor activity; adrenocorticotropic hormone receptor activity; adrenocorticotropin receptor activity
Parent terms: is a melanocortin receptor activity; is a neuropeptide receptor activity
